microRNA set: APOB
Species: Homo sapiens
Database: miEAA, miRTarBase mature

microRNAs (11):
- hsa-miR-500b-3p
- hsa-miR-624-5p
- hsa-miR-548p
- hsa-miR-1911-5p
- hsa-miR-499b-5p
- hsa-miR-885-5p
- hsa-miR-6862-3p
- hsa-miR-6869-5p
- hsa-miR-7151-5p
- hsa-miR-502-5p
- hsa-miR-6784-3p
